Organism: Homo sapiens
Source: DISEASES (Jensen lab), knowledge channel; confidence from 1 to 5

Genes annotated directly (3):
- ATRX (ATRX chromatin remodeler): confidence 5, MedlinePlus
- HBA1 (hemoglobin subunit alpha 1): confidence 5, MedlinePlus
- HBA2 (hemoglobin subunit alpha 2): confidence 5, MedlinePlus

Term: ICD10:D560
